# CTR9

Organism: Homo sapiens
Source: Enrichr library BioPlex 2017
Set type: proteins that physically interact with the named protein or belong to its complex
Resource: http://bioplex.hms.harvard.edu/

Genes (13):
- CDC73 (cell division cycle 73)
- APBA3 (amyloid beta precursor protein binding family A member 3)
- H1-4 (H1.4 linker histone, cluster member)
- MYLIP (myosin regulatory light chain interacting protein)
- ZC3H18 (zinc finger CCCH-type containing 18)
- SUGP1 (SURP and G-patch domain containing 1)
- LYZL1 (lysozyme like 1)
- MBIP (MAP3K12 binding inhibitory protein 1)
- YAF2 (YY1 associated factor 2)
- LYPD4 (LY6/PLAUR domain containing 4)
- TCEANC2 (transcription elongation factor A N-terminal and central domain containing 2)
- NCAPH2 (non-SMC condensin II complex subunit H2)
- TULP2 (TUB like protein 2)
